Organism: Rattus norvegicus
Source: Gene Ontology annotations
Aspect: molecular function
Evidence codes: EXP inferred from experiment; IDA direct assay; IEA electronic annotation; ISO sequence orthology

Genes annotated directly (4):
- Cacna1b (calcium voltage-gated channel subunit alpha1 B): enables, EXP (occurs in Schaffer collateral - CA1 synapse) PMID:7832825; EXP (occurs in glutamatergic synapse; occurs in hippocampal formation) PMID:7832825; IDA (occurs in Schaffer collateral - CA1 synapse) PMID:7832825; IDA (occurs in glutamatergic synapse; occurs in hippocampal formation) PMID:7832825
- Cacna1e (calcium voltage-gated channel subunit alpha1 E): enables, EXP (occurs in GABA-ergic synapse; occurs in dorsal plus ventral thalamus) PMID:19193890; IDA (occurs in GABA-ergic synapse; occurs in dorsal plus ventral thalamus) PMID:19193890
- Cacnb4 (calcium voltage-gated channel auxiliary subunit beta 4): enables, IEA; ISO
- Htr1b (5-hydroxytryptamine receptor 1B): enables, EXP (occurs in calyx of Held) PMID:17067296; IDA (occurs in calyx of Held) PMID:17067296

Genes annotated directly: enables, ISO (5):
- Cacna1a (calcium voltage-gated channel subunit alpha1 A)
- Cacna1d (calcium voltage-gated channel subunit alpha1 D)
- Cacnb2 (calcium voltage-gated channel auxiliary subunit beta 2)
- Rimbp2 (RIMS binding protein 2)
- Tspoap1 (TSPO associated protein 1)

GO term: voltage-gated calcium channel activity involved in regulation of presynaptic cytosolic calcium levels
Regulation of presynaptic cytosolic calcium ion concentrations via the action of voltage-gated calcium ion channels.
Identifier: GO:0099626
Synonyms: voltage-gated calcium channel activity involved in regulation of presynaptic cytosolic calcium levels
Parent terms: is a voltage-gated calcium channel activity involved in regulation of cytosolic calcium levels
